Factor: CPSF2 (cleavage and polyadenylation specific factor 2)
Species: Homo sapiens
Database: ChIP-Atlas target genes
Method: ChIP-seq peaks within 1 kb of the transcription start site, averaged over public experiments; at most 1,000 genes are listed

Genes ranked by mean peak score (1000):
CCDC86, MRPL55, CWC25, RBM42, TBL3, NUP214, PPP2R3B, HAUS5, RRM1, GPAM, AP2B1, NOC4L, DDX51, ATXN1L, SSNA1, ANAPC2, UBAC1, NUP153, PDHA1, IPO11, ZFAND2A, RAB5B, KPTN, ING4, TSLIG2,
RNF166, CTU2, MTHFSD, FAM149B1, ECD, EDF1, DHDDS, TRIAP1, MAGOHB, CDK11B, SSU72, CDK5RAP2, SLC35A4, APBB3, FANCD2, SLC25A3, TRMT61B, CDK11A, RLF, ATP9B, ADPGK, SLC35E1, SKIC2, NELFE, RNF139,
BRAF, MRM3, GLOD4, RPS6KB2, POLA1, PPIL4, C1D, PINX1, CHMP4B, NUP155, PEX10, RANBP2, RBM18, MRRF, ICE1, OSBP, CTCF, FDXR, WDR53, SPTLC1, FBXO45, MFN2, ZNF143, SERP1, EIF2A,
LMBR1, OXNAD1, DPH3, MRPL2, KLC4, CCDC59, VPS37B, FAM76A, NDC80, METTL4, SRPRA, WHR1, DXO, SPSB3, PURB, RCE1, SIVA1, GPKOW, PRC1, CTDP1, RACGAP1, DDX49, COPE, FAM156B, FAM156A,
BCAS2, VPS37A, CNOT7, ACAD9, FTSJ1, SRSF11, LRRC40, TIMM10B, ARFIP2, UBR4, CLPTM1L, MIA3, GTF2H3, EIF2B1, RNPS1, METTL25B, ISG20L2, TRMT44, ACOX3, MED20, BYSL, SPACA9, AK8, MAGOH, CLPB,
PHF7, BAP1, USP42, MAP2K1, QTRT2, CCDC191, RNF7, NOP9, DHRS1, HDAC6, UQCC4, XAB2, CDADC1, DEDD, NHP2, SP2, APTX, FDXACB1, CFAP68, GUK1, ZNG1B, COMMD1, CCT4, BDP1, ZNF181,
RRP1, HSPA5, PAK1IP1, C6orf52, COPS8, NDUFS2, AOPEP, RMDN3, ZFPL1, CDCA5, TOM1L2, DRC3, WDR81, SETD3, CCNK, CCDC124, SRRD, HPS4, AMN1, BOD1, ORMDL3, SEC16A, GAN, C9orf163, NDUFV1,
GPR108, SLC35F5, PGAP2, ZNF576, IRGQ, COQ7, TEAD1, NOLC1, TTC16, PTRH1, C1orf74, TRAP1, SUPV3L1, RPL9, LIAS, KIF15, KIAA1143, USP20, GMPPB, C9orf78, ISY1-RAB43, ISY1, POMZP3, SLC35B1, GHITM,
MAPKAPK5, RTF2, RFX1, NUP42, SLC25A36, TPT1, ZNF721, PIGG, DHX40, DNAJC30, BUD23, CYCS, ESYT2, FBXW7, RBM23, USP16, UBQLN1, SP1, POLR1F, UBA52, NUP133, CHLSN, ATP6AP2, USP36, CCNH,
BLOC1S5, TBCCD1, DNAJB11, ZNF335, FEM1A, TMUB2, SAP30BP, RECQL5, YJU2B, ABCF2, MMUT, CENPQ, MIB2, JOSD2, WARS2, ZCCHC9, ZNF593, C1orf232, PEF1, TFCP2, CMTR1, OGDH, HES4, IFT172, TM9SF4,
PIGU, WFDC3, FDPS, DNTTIP1, TUFM, SH2B1, ZNRD2, LRRC8A, KYAT1, AASDH, PRPF6, TRMT5, SLC38A6, SIRT2, RPIA, NFKBIB, ATAD3B, ZC3H3, MAP3K13, CFAP263, TTC1, THUMPD1, PAK1, KMT5C, ENTPD5,
BBOF1, NCBP2AS2, NCBP2, NPHP1, CENPBD1P, SULT4A1, ANKHD1-EIF4EBP3, ANKHD1, CFAP410, NUDT18, MVK, METTL13, ZNF263, RPS8, NARS1, PLAA, IFT74, PRMT3, BCL10, CLN5, SENP5, SLC25A44, GOLGA1, SENP2, SELENOK,
HNRNPL, DNM2, ZSWIM7, TTC19, CACYBP, STT3A, ZNG1E, ATP5F1B, SPATC1L, EIF4A1, EVI5L, OSBPL8, HECA, RIMOC1, LANCL2, AP1G1, TTLL5, ERG28, EIF2S2, DRC8, TMEM183A, SF3B5, NAT10, VPS4B, ZNG1C,
PABIR1, ZBTB35, TPR, ODR4, SKP2, LMBRD2, TMEM9B, ZNG1F, LOC102724594, U2AF1, DNAJB12, PGBD4, EMC7, ZNF426, PSTK, ELOVL5, PWP1, MED27, PPP1R3F, PEX11G, NSMF, GPSM3, FAHD2A, PRRC2B, AP5S1,
TUBGCP6, USP2, POT1, RAD18, RBM15B, TMEM71, PHF20L1, CYP46A1, N4BP1, BBLN, PPP4R3A, MRPL4, LDAH, ATAD3A, DDX19A, UBAP2, ZNF547, TRAPPC2B, GTPBP10, TRMT61A, ZNF384, SECISBP2, PRKRIP1, CSTF1, AURKA,
AHCYL1, MAP3K7, RNASEH1, RABL3, GTF2E1, ZNF805, RPLP2, MED30, ERCC5, SLC9B1, PPWD1, CENPK, NXF1, UBE2H, TMEM208, FBXL9P, SPHK2, RPL18, ERLIN2, TMX2, MED19, RPL24, HINT3, TBC1D25, RAB11B,
SSX2IP, SNRPC, NLK, FBXL18, NR4A1, RPL12, LRSAM1, MRPS17, PSME3, COX18, ELL2, SLC25A33, SLC25A16, CCNT1, MARCOL, MPV17L2, ENSA, TMEM147, KHSRP, SLC25A25, NAIF1, SPTY2D1, PPP2R5A, HMGCS1, SLC71A2,
ZBTB11, PSKH1, CKAP2L, UBN1, GLYR1, NFX1, USP9X, RPL23, MECR, PDE4A, HTATSF1, TENT4A, POLR1H, USP11, MORF4L1, WDR75, STRAP, METTL1, EEF1AKMT3, SLX1B, SLX1A, MTURN, BOLA2B, BOLA2, ARF4,
DCAF7, UBE2I, RTRAF, TMEM102, ZBTB21, XPNPEP3, ST13, OPA3, USP14, TNKS, MTRR, FASTKD3, OTUD6B, CENPW, MRPS18B, SPAG9, BRMS1, RNH1, PELP1, FASTKD4, ZGRF1, MORF4L2, LARP7, ZNF891, ZNF10,
TEPSIN, NDUFAF8, ZNF26, NUFIP1, GPALPP1, TXNL4B, DHX38, CREM, PIGA, GTF2IRD2B, GALK2, TPD52L2, BOLA2-SMG1P6, RAD23A, HNRNPA1, CBX5, NDUFA10, BRCA1, CCNA2, PPP6C, JARID2, TRUB1, PODNL1, DCAF15, SDE2,
TRIP13, BRD9, NRAS, VCPKMT, SPAG4, PTGES3, NELFA, SLX4IP, PKNOX1, USP8, NIPA2, LAMTOR5, TUT7, PMVK, LAPTM4A, GBF1, ST7L, CAPZA1, TARS1, STXBP3, RPL6, PTPN11, EIF2AK3, UMPS, DAP,
ELOC, TRMT10C, PNPLA4, ZDHHC3, EXOSC7, CIC, ISCU, FBXW2, ATP5MC1, STK38L, PABIR3, ENDOV, METTL23, JMJD6, EMC4, SF3B2, MAPK8IP3, RBM22, WDR4, PHF1, SENP3, PFAS, TBC1D22A, BET1, TMEM217,
TBC1D22B, LYST, FBXL19, EIF1AX, TFE3, NAF1, DUS2, DDX28, NDUFB5, MRPL47, SLC71A3P, GARIN5A, EMC10, ZNF2, RANBP6, OXSR1, AVPI1, UTP15, ANKRA2, VAMP3, TMEM175, GAK, LRRC57, HAUS2, DUS4L-BCAP29,
DUS4L, COG5, ZNF180, SPRYD4, RPL31, GID4, ATPAF2, FAM76B, CEP57, TMEM237, VCP, TOMM40, KLHL7, EMD, ABT1, ZC3H18, PSMB2, STX5, JOSD1, TMEM203, NDOR1, TPP2, MVD, ZNF200, LRCH4,
FBXO24, ATRIP, DHX36, GTF3C2, RNASEH2C, GMDS, HPS5, GTF2H1, RAB5IF, RPS2, XRCC2, SS18L1, PSMA7, ADAT1, PHF8, TRMT2A, RANBP1, ELP1, ABITRAM, WASHC5, NSMCE2, RFWD3, H2AZ2, COPZ1, DYNC2I2,
NAA40, BTBD9, KCNAB2, NBR1, FCF1, AREL1, ZNF213, ARHGEF7, EPRS1, EIF1, RAB8B, ATG16L1, THAP4, ATG4B, IFT27, HIRIP3, TRAF2, GARS1, ILRUN, ICE2, YIPF6, TMTC4, RNF20, TBP, PSMB1,
CREB3L2, PSMB5, RPN1, RNF141, ZCRB1, TFPT, PRPF31, PPHLN1, ATG5, TBC1D10B, MYL11, STEEP1, SCAF11, RPA2, UTP11, HAUS7, CIAO3, TCTN3, KATNB1, ZNF687, THRAP3, GALNT11, RBKS, BABAM2, FAF1,
PRRC2A, SELENOS, ANKRD54, PRKACA, ZNF460, LENG8, FOSB, HYOU1, PARD6A, ACD, TMEM131, ZNF614, LCLAT1, TP53BP1, TRMO, DDX10, CWF19L1, LARS1, ACOT9, NOL10, ROMO1, NFS1, KATNIP, GTF3C1, SPATA7,
KAT5, BICD2, MED9, POLR2K, TXNL1, PACRGL, MLF1, TAF11, ANKS1A, HNRNPA3, KDM5A, CCDC77, TMEM198, DDX18, CHPF, RPS3, NRBF2, CDIP1, MDN1, RAB8A, CHMP1B, SLC25A53, RHEB, ZNF140, NRDC,
IPPK, TCF3, MXI1, RPP14, HTD2, TMEM94, ATXN7L3, PRMT9, SGO1, FAU, OXCT1, DIABLO, DNTTIP2, MTMR12, ANAPC10, ABCE1, EHD4, ZBTB37, NCAPH2, LMF2, HOMER1, GNAS, PAF1, PTCD2, MRPS27,
B3GAT3, CD2BP2, ZBTB43, SKIC8, YME1L1, TTI1, RPRD1B, PDCD7, NTMT1, SMU1, ANP32E, TTLL11, KAT6B, ZNF628, YTHDC2, GOLGA5, NME6, TMEM127, RPUSD2, CIAO1, IFT140, FAM131A, CRAMP1, LSM2, PHF20,
KLHDC4, WDHD1, SOCS4, ABHD2, PPIG, ZNF304, NR6A1, ERGIC2, ARRDC4, NFKB2, IMPDH2, ZNF543, SIK2, C9orf72, CLINT1, FOS, INPP5K, C5orf15, UBE4A, PDE7A, UFD1, CDC45, PIK3R4, B3GALNT2, SNAPC5,
GATAD2A, ARG2, AKIRIN1, STX4, XRN1, POLR2M, INTS3, PUM3, CMSS1, CSNK1D, RNF44, TMEM60, PHTF2, SIKE1, TARBP2, MCM10, EXO1, SLC25A37, KICS2, SPATA2, EFCAB14, TSPAN31, TBC1D17, PRPF4, CDC26,
AKT1S1, SLC39A13, PKN2, BLTP1, CAMLG, SNRPD2, QPCTL, RAB6A, MANF, EIF2S3, NFATC2IP, CDC14B, MRPL36, COQ9, CIAPIN1, FAM174C, OSBPL2, ZBTB3, TSC22D2, ING3, NECAP1, C8orf33, CCDC174, ATG7, TRIM28,
ZNF438, XPO4, CCNL1, DYNLT2, ERMARD, ELP5, CTDNEP1, RCOR1, CSNK1G2, KLHL12, ZNF839, PRR14, RNF26, GUF1, POLR3D, RPS6KA5, DGLUCY, ATP1B3, LTN1, FBXO4, MAPRE1, STIL, TMEM222, PES1, EXOSC9,
ADIPOR2, ZNF79, TMEM230, ANKRD13C, TOP2B, TXLNG, COX8A, CSTF2T, ARL1, RRP1B, HSF2BP, DAPK3, BIRC2, THOC1, SPRING1, RNFT2, INTS7, DTL, ZDHHC7, RALBP1, ZNF76, EDC3, DIAPH3, ZNF268, MAP3K2,
DUS3L, USP31, AK2, BACC1, LIN52, GPHRA, ALDH6A1, STK40, ARHGAP29, ANAPC11, ALYREF, PITPNA, GZF1, YIF1A, RAB40B, GAR1, CENPE, CIZ1, ALS2, THAP9, SEC31A, MAGT1, MZF1, DROSHA, C5orf22,
C2orf69, OS9, DCAF1, TP53INP2, PLEKHH3, SACM1L, SCFD2, IFT52, FAR1, TFIP11, BCL7B, RPL27, PRSS27, KAT8, LOXL3, DOK1, RNF5, AGPAT1, SFPQ, SETX, SGTA, POLB, ACTR3B, RFC1, TRA2A,
LOC100287896, LIPT2, PPP1R12B, ZNF165, ZBTB48, KIFC1, CMIP, CHMP4A, CLASP2, LMTK2, FAM220A, PODXL2, E4F1, ZNF266, ADAR, MTFR2, SMPD4, MZT2B, NF2, ZFYVE1, ZNF644, HMGCR, NCOA4, GOT1, RNF168,
SSR3, SCYL3, SNF8, ZNF133, FAM174A, ARL13B, SLMAP, GTF2B, ZCCHC17, SNRNP40, XRCC6, DESI1, BDH1, H4C12, ZNG1A, RFC3, THEM4, DYNLT3, YJU2, NDUFB6, GRK6, MLH1, EPM2AIP1, THADA, RIC8B
